Pathway Commons Protein-Protein Interactions
Organism: Homo sapiens
Source: Harmonizome
Protein-protein interactions from low-throughput or high-throughput studies aggregated by Pathway Commons from the following databases: Reactome, NCI Pathways, PhosphoSite, HumanCyc, HPRD, PANTHER, DIP, BioGRID, IntAct, BIND, Transfac, MiRTarBase, Drugbank, Recon X, Comparative Toxicogenomics Database, and KEGG

HNF4A, TAF1 (ZNF304; zinc finger protein 304.  (NCBI Entrez Gene Database, 57343))
UBC (ZFP62; ZFP62 zinc finger protein.  (NCBI Entrez Gene Database, 643836))
LYN (DENND2C; DENN/MADD domain containing 2C.  (NCBI Entrez Gene Database, 163259))
ELAVL1, UBC, USP7 (FOXN2; forkhead box N2. This gene encodes a forkhead domain binding protein and may function in the transcriptional regulation of the human T-cell leukemia virus long terminal repeat. [provided by RefSeq, Jul 2008] (NCBI Entrez Gene Database, 3344))
CSNK2A1, SQSTM1 (FHOD3; formin homology 2 domain containing 3. Proteins that contain formin (FMN1; MIM 136535) homology (FH) domains, such as FHOD3, play a role in regulation of the actin cytoskeleton (Kanaya et al., 2005 [PubMed 15966898]).[supplied by OMIM, Apr 2010] (NCBI Entrez Gene Database, 80206))
NRF1 (SFMBT2; Scm-like with four mbt domains 2.  (NCBI Entrez Gene Database, 57713))
S100P, THAP11, UBC, ZDHHC17 (LRRC45; leucine rich repeat containing 45.  (NCBI Entrez Gene Database, 201255))
MAPK6, UBC (ZNF671; zinc finger protein 671.  (NCBI Entrez Gene Database, 79891))
NRF1 (LRRC46; leucine rich repeat containing 46.  (NCBI Entrez Gene Database, 90506))
CAPN1, LIG4, UBC (UFSP2; UFM1-specific peptidase 2. Like ubiquitin (see MIM 191339), ubiquitin-fold modifier-1 (UFM1; MIM 610553) must be processed by a protease before it can conjugate with its target proteins. UFSP2 is a thiol protease that specifically processes the C terminus of UFM1 (Kang et al., 2007 [PubMed 17182609]).[supplied by OMIM, Oct 2009] (NCBI Entrez Gene Database, 55325))
CETN1, ELAVL1, IFT88 (TBCCD1; TBCC domain containing 1.  (NCBI Entrez Gene Database, 55171))
CUL1 (EFCC1; EF-hand and coiled-coil domain containing 1.  (NCBI Entrez Gene Database, 79825))
CDC45, EIF4G3, HSP90AA1, HSP90AB1 (CAMK1G; calcium/calmodulin-dependent protein kinase IG. This gene encodes a protein similar to calcium/calmodulin dependent protein kinase, however, its exact function is not known. [provided by RefSeq, Jul 2008] (NCBI Entrez Gene Database, 57172))
UBC, ZDHHC17 (TMCC1; transmembrane and coiled-coil domain family 1.  (NCBI Entrez Gene Database, 23023))
NRF1 (AXDND1; axonemal dynein light chain domain containing 1.  (NCBI Entrez Gene Database, 126859))
LRRK1 (CLVS1; clavesin 1.  (NCBI Entrez Gene Database, 157807))
KAT2A, NRF1, THRB (ADAT3; adenosine deaminase, tRNA-specific 3.  (NCBI Entrez Gene Database, 113179))
SUMO1, UBC (ANKLE1; ankyrin repeat and LEM domain containing 1.  (NCBI Entrez Gene Database, 126549))
BRCA1, TRIM9, UBE2L6, UCHL3, USP2 (LONRF1; LON peptidase N-terminal domain and ring finger 1.  (NCBI Entrez Gene Database, 91694))
UBC (DHRS13; dehydrogenase/reductase (SDR family) member 13.  (NCBI Entrez Gene Database, 147015))
NRF1 (CBY3; chibby homolog 3 (Drosophila).  (NCBI Entrez Gene Database, 646019))
BAG6, DDX24, GDI2, PSD, SEC23A (GLRA2; glycine receptor, alpha 2. The glycine receptor consists of two subunits, alpha and beta, and acts as a pentamer. The protein encoded by this gene is an alpha subunit and can bind strychnine. Several transcript variants encoding different isoforms have been found for this gene.[provided by RefSeq, Jan 2010] (NCBI Entrez Gene Database, 2742))
UBC (ZNF419; zinc finger protein 419.  (NCBI Entrez Gene Database, 79744))
NRF1, VCP (FAM104A; family with sequence similarity 104, member A.  (NCBI Entrez Gene Database, 84923))
LRSAM1, UBC (GPR108; G protein-coupled receptor 108.  (NCBI Entrez Gene Database, 56927))
CCDC85B, EFEMP2, MDFI, TRIM37, TRIP6 (FAM124B; family with sequence similarity 124B.  (NCBI Entrez Gene Database, 79843))
UBC (PIGW; phosphatidylinositol glycan anchor biosynthesis, class W. Glycosylphosphatidylinositol (GPI) is a complex glycolipid that anchors many proteins to the cell surface. PIGW acts in the third step of GPI biosynthesis and acylates the inositol ring of phosphatidylinositol (Murakami et al., 2003 [PubMed 14517336]).[supplied by OMIM, Mar 2008] (NCBI Entrez Gene Database, 284098))
ABHD16A, CD19, CD81, CR2, UBC (IFITM1; interferon induced transmembrane protein 1.  (NCBI Entrez Gene Database, 8519))
PAK1, UBC (ZNF418; zinc finger protein 418.  (NCBI Entrez Gene Database, 147686))
BAG3, NRF1, UBC, ZNF451 (FAM118A; family with sequence similarity 118, member A.  (NCBI Entrez Gene Database, 55007))
